superficial stratum of r5BM
Mus musculus (genes given as human orthologs), Harmonizome dataset Allen Brain Atlas Adult Mouse Brain Tissue Gene Expression Profiles

Set type: tissue
Association: gene-tissue associations by differential expression of gene across tissues
Measurement: gene expression by in situ hybridization

High expression (1643):
CUL5, TMEFF1, OGFOD3, MSRB1, SLC12A3, EFCC1, QTGAL, EMC7, PARP2, TMPRSS11A, MTBP, SEMA4B, KIAA0825, RPP21, ALPK2, ABCD3, MSTO1, ANKRD11, ADGB, TNFAIP2, SLAMF1, SORD, AHR, BCL10, TEX264,
HDDC3, TTC23L, FOXJ2, LIG1, EGF, MOCS3, BHLHA9, KRT40, NHLH1, TNFSF15, EEFSEC, DAZAP2, KGD4, YWHAQ, TMC6, TAS2R41, ODF4, USP54, ACSL4, VEZF1, NOC3L, MBNL1, TNFAIP8, COX6B1, CDC5L,
NCS1, TFPI, TRPM6, IFI44L, TMCO4, MYO6, CD226, SPNS3, CMTM5, NPC1, VWA8, ADHFE1, PPP1R14A, RHBDL3, RYK, OOEP, OVCH2, TNFRSF11A, GSTM1, SDF4, TMEM143, HSPG2, SMAP2, ALPK3, SECISBP2L,
TMEM185B, METTL13, TM7SF2, PALB2, PANK4, FA2H, ARHGEF6, HDHD2, HNMT, SLC38A10, NDUFS8, DMBT1, TMT1B, OLIG1, ASB13, ATPAF2, FCGR2B, KLF1, NDUFB2, P2RY13, DENND2C, ZBTB22, RWDD2B, CRIP1, DNAJB13,
FGF19, EDDM3B, FAHD1, TEX2, ETHE1, PPP1R13B, TSLP, COPE, KLHL15, RABL3, ENPEP, COL16A1, CGAS, MAP4K5, MGARP, GPR162, KANSL2, FASTKD2, HAO2, PELI3, MICU1, AURKAIP1, KANK4, ELOC, TMEM35A,
SNX27, BTG3, MANEA, ZNF263, ZNF707, TPCN1, PLA2G4A, PEX11A, RNF13, DNAAF2, ZBTB21, CNN1, SLC22A23, APOB, DAAM1, EIF4EBP3, ESPL1, EVI2A, FRMD4A, AGO3, TSTD2, SDAD1, PHLDA1, ETNK1, ZNF366,
DNLZ, RAB9A, CHCHD10, ANO4, SLC16A4, SLC38A1, ANKRD13D, MOK, PDZD7, MED31, PHB2, KLKB1, GLTP, TMEM184C, TM4SF4, PATZ1, ABCB9, PLSCR3, DNAJB4, SMIM12, LTC4S, PIKFYVE, BMP8A, LILRB3, MTFR1L,
PROKR2, BEND3, RPL24, QNG1, COX14, OMP, MYRF, COL19A1, SLC25A11, LRP2BP, PPCS, ZCWPW1, CFAP97, BACC1, NHERF2, NUF2, CNIH1, VSIG10L, RAB3GAP1, N4BP3, RCAN2, IP6K2, MRPL36, ZMAT4, TAS2R46,
AGAP3, CHMP1A, RGS7, NANS, ALX4, DNTT, STX8, GTSE1, NAA60, KLF11, CACNG1, PTRH1, CCDC184, PLPP5, ZNF503, LAMB2, APMAP, GPR84, UPK1B, CERS2, LCTL, AIF1L, SNX19, TCHHL1, SLC39A13,
CLDN18, ZSCAN29, ATL3, SLC51B, CHPT1, POGLUT2, ATF7IP2, ECHS1, PRPF18, CSF1, ENPP5, QKI, CYTH2, RAB39A, CYB561D2, REEP4, PCDHGA3, MOG, ASPHD2, SCRT2, RHOG, CNTN5, ARID4B, DAAM2, JAM3,
COL9A1, MYO1D, FCGR2A, MB, LOC102723899, ATG5, SELENBP1, FERMT1, VEPH1, C19orf47, METTL21C, DNAJC17, MCPH1, TKTL2, GALNT1, CCL2, DPPA4, FBXO32, RUBCNL, SHCBP1, ZDHHC20, ZNF358, PSMA5, CD180, SNURF,
KCNJ16, PSMD14, STK24, SNX11, TALDO1, BCL2L1, CCDC177, ANLN, GKAP1, PAOX, BBS5, NDST2, SPOCK2, LRRN4, DYNC1LI2, CPXM1, CBY1, PRKCI, GSX2, LY6G5C, FBXW5, IL13RA1, CPAP, SERPINB1, ADAMTS14,
OMG, KLHL32, CFI, NIPSNAP3A, PARVG, CMTM3, TYSND1, FLII, ELAVL2, DMAC2, CD248, SPAG7, PHLPP1, NUP210, MARK4, WARS2, PCDHGA11, FGFBP3, TTLL7, ZNF250, RIC3, PSAT1, NDUFV1, TICAM1, PACS2,
EIF5A, RNASEH2A, SH3RF3, NME4, ELOVL1, ECSIT, PKMYT1, SLC1A5, CREB3, UTP6, CISD2, DHX34, LOC102288414, AIRE, GRIK4, HDGFL2, LRP11, ZNF879, HMOX2, CERS3, H1-2, STAB1, GRAMD2B, CRAT, MOGAT1,
SURF1, MYL12B, WNT1, C11orf86, RALGAPA1, SLC12A7, RIOX1, MMP10, STON1, MPZL3, PSMD6, UBL7, UBXN2A, ZNF365, SCRN2, MRPL34, CMTM8, PPP1R9B, CLASP1, TMEM190, UTP15, AP1G1, CNOT6, OASL, UMPS,
KLF2, KDM8, ARR3, LRRC8A, WDR18, TLX2, ATP5PB, CPLANE1, CINP, PPP4C, NKAIN3, UQCRC1, OGFOD2, FAM227A, IDNK, PSMB10, KPNA7, DDHD1, ITFG2, CIB3, WNT9A, PUDP, DUSP7, MORN3, NXPE3,
SLCO3A1, SLC51A, TAF13, HGS, DRAM2, GPC6, ETNK2, ASF1B, ZFP91, UBE2A, HAAO, RRP15, LGR5, RMND5A, TJP3, OR51I1, ATP5PF, JMJD4, GPHB5, FABP5, KCNH8, B3GALT4, ARL3, NCOA4, ANGPTL2,
NDRG1, TSSK3, SLC4A1, PCDHAC1, UGT1A6, OLFML1, CTRL, TOR1AIP1, MYO3B, GOLGA5, ABHD4, SEC16B, THUMPD1, CASP8AP2, TSHZ2, BARD1, TRIM55, SRL, ENPP6, ZNF235, SDR39U1, EIF3J, AKAP11, ELAVL1, FRS3,
NEURL3, PNPLA6, SLC25A24, TRIOBP, SYTL2, CCS, CYP27A1, EPB41L5, LYPD3, ATP5MC3, CCDC92, MISP, ERGIC1, LIG3, SPO11, SERINC3, ME2, KATNB1, REPS1, GADD45GIP1, RNF115, DDX18, CD84, CTSK, MIOX,
INHBC, MAG, IRF9, AHSG, CBX8, PCYT2, TUBB3, ALKBH5, RARS2, KCTD5, SLC16A7, KLF7, CAMSAP3, TMEM17, ELL3, ARL5A, KRT28, CDC50B, LRFN4, APOBEC3B, CDKAL1, CENPQ, SLC20A1, ACOT8, SLC6A6,
LAT2, RFC3, CDYL2, CCL17, CPEB3, MROH7, DGKA, CLDN17, MASP2, TOR4A, ABHD11, FSIP2, SLC30A10, EFR3B, DNPEP, PICALM, DUSP23, RBM4B, COQ9, TRIB3, CIDEB, LYPLA1, TFB1M, ATP8B2, ATP5MJ,
SEPHS2, GKN1, NLRX1, PHGDH, DYNLRB1, MAP7, FBXO44, LYRM4, DNAAF6, FAM168B, GJB5, BDKRB1, SOX10, SLC23A1, MARS1, TUBGCP5, PDZK1IP1, TMEM171, SLC25A3, OSTN, HSF2, RAMP2, IRF7, ANKRD28, PCBD2,
CCNE2, FYTTD1, GFPT2, XRN2, MRPS31, POU5F1, C1orf74, QPRT, CPA1, WT1, USP42, WIPF1, FXYD1, PANX3, MRPS34, B4GALT4, RPP40, BIRC6, RPS28, FAN1, SPAM1, MCM3, IFT172, ATG2A, HIGD1B,
ABHD10, ZNF790, KCNG2, RNF41, ABHD6, ATP1A2, ADTRP, RBM44, TCTA, ACTR5, KRT222, PRPH2, PSME3IP1, KCTD21, PBLD, OCM, CYP2C8, ZG16, ACTA2, PRR5L, HSD17B2, LAG3, OTOL1, RHOT1, IRAK1,
C6orf120, RMI1, GAS2L3, LMBR1L, SYCN, SLC17A2, SNN, CLPX, PLLP, PLEKHG3, ORC3, CLDN22, GPN2, ANTXR2, LETM2, ISG15, NPBWR1, RNF170, FBXL7, TBC1D2B, SEC11C, SEPHS1, MYH7, IL17RC, MLXIPL,
CD4, NDUFA3, NOD2, RBKS, RNF145, GSTP1, ELOVL3, SCNN1G, CLCN6, HSD3B1, KYAT3, SELP, C5orf46, FANCB, PGM2, RTP4, CELA1, CA2, ASNSD1, HACD1, TPD52L2, NLRP5, PNPLA7, MMP3, DDAH2,
PTGDR2, CCL25, RREB1, ZUP1, AFM, MED4, BBS7, ITIH5, EVI2B, STRIP1, CDCP1, NBEAL2, ATG9A, IL33R, MSH5, KCNMB2, ESRRB, COXFA4, IQSEC1, PRDM15, NAGA, NDE1, EPX, SH3BP4, PHYKPL,
HSPD1, GNAZ, GNAT2, SMPD2, ATG9B, EMCN, RNF40, EEF2, PRR18, INPP5F, UBL4A, MORN5, EPRS1, NUP153, ELOA, HMBOX1, SLC28A3, S100A16, SMTN, HLA-DQA1, SHH, AUH, ZNRF1, MRPL32, TRIM8,
RNF222, SPTSSA, CWC22, ZNF142, NKG7, CCDC81, IL20RB, NAP1L3, BLTP2, TCEA3, ARHGAP42, ASPDH, LIMA1, FNDC7, ANKRD16, MZT2A, SLC25A22, TTBK1, HEATR6, MND1, RANBP1, PLBD2, MAML3, EPHB4, TRAP1,
UBA3, SCTR, SLC6A9, MINAR1, PLEK2, ELAPOR2, AGXT, FHIT, SPATC1L, ARHGAP30, H2BC17, ASB15, TRAF7, FAM162A, FMNL3, KIF13A, ATP6V0A4, TEX36, CMSS1, ZDHHC9, FBXO17, PPCDC, RCC2, XRCC2, GNPDA2,
THTPA, DPT, FCER1G, MCCC1, IFFO2, SEC16A, SLC25A42, ANK1, USO1, RPP25, RASSF2, MYOC, DCTN3, SNF8, LEMD2, AHCYL2, KRT76, DNMT3B, ZSCAN30, UBE2D1, MGST3, ZNF488, PGAM1, KBTBD11, DCPS,
THAP1, TMEM60, CARNS1, ITLN1, BCAS3, GRAP2, GSTA3, TMEM94, PSMB1, C1GALT1C1, ZSWIM7, TBX20, SLC25A32, MFSD6L, FSHB, OR13C8, SCN7A, CRYBG2, DOK1, ALDH1A3, LLGL2, BCAT2, ITGB1, TRAFD1, TYMP,
LRMDA, CFAP107, AVPI1, FOXL1, KRT17, PLIN4, ZPR1, AKAP3, SULT4A1, NIF3L1, ATRX, EBPL, YLPM1, APLP2, BCL9L, ACTN4, SLFN5, PANX2, CCDC25, ESD, PRRX2, KPTN, ZFAND2A, SARDH, KLK3,
ZNRF4, KLHL26, SLC38A2, VAPB, UPF1, SGO2, TRAK1, AZIN1, G3BP1, COL6A6, CRK, DCBLD1, FASTKD4, STOML2, CDC73, SPINT4, ADAMTS16, S100B, CBLC, INHBB, AIMP2, MOBP, NMU, FAM124B, TNNI1,
CLIC5, PCYT1B, PGLYRP1, TLN1, BOLL, RBFA, FAM193A, ZNF354A, GJB4, LMOD2, PPARGC1A, RBBP8, GUK1, DBP, NDC1, MS4A5, PHB1, NACA, UBQLNL, ACP6, RND3, PTPRCAP, CERS4, SZRD1, SUOX,
MYC, MBNL2, PDE4B, RBM47, LIN54, RIOK1, ZP3, BLTP3A, FBXL21P, FCER1A, ARL2BP, GAS2L1, GADD45A, ATP6V1G2, ATP2B3, F3, BID, OR51E1, ADSS1, IFT27, CPTP, DYNC2I1, ANKRD44, ATP6AP2, PSMC2,
MBP, STK11IP, XIRP2, IQCF1, COPS7B, CD79B, ACVR2A, SGK2, TNNT3, PRDM9, IFNGR2, TMEM125, EHMT1, C5AR2, PKNOX1, ZBTB34, SRBD1, ANGPT2, TCF19, RPL7A, FBXO40, CCNB2, RETN, PFN1, BTK,
RHOJ, IL1R2, SLC25A37, TMEM45A, TERF2, PRMT3, VPS50, TRMT6, RIMS1, PDGFRB, CCDC18, CARHSP1, SLC25A10, RBM34, SUPT5H, RTRAF, SYPL1, YBX2, SYAP1, ATP8A2, SLC30A1, RTN4RL1, CISD1, ABCA2, IL22RA1,
EML1, TMEM205, TMEM209, PGCKA1, GANC, FLT3, CNOT4, SPG7, TAS2R7, LIF, GTF2E1, BCAN, RHOB, DFFA, BLTP1, ZMPSTE24, CYC1, ANKS4B, DNAJC21, RPRD1A, AIF1, CLDN12, TBC1D4, PRR9, SERP1,
TMPRSS6, CETN3, BTN1A1, DENND4A, CTF1, MAPRE1, NFIL3, GLDN, CCNA1, RAP1GAP, SHROOM1, ADI1, AKR1C3, EARS2, FBXO2, C3orf52, MS4A7, PGC, FFAR4, MAPK8IP1, FREM2, PSMD3, STAU2, CEP162, UQCR11,
PDCD6, CAMKMT, LPXN, CDS1, AP3M2, LRRC27, CLCA1, APOA2, SART3, SSH2, AKR1D1, ARHGEF1, CZIB, FAM178B, TPPP3, LIAS, GGCT, RNF138, PLIN3, FAU, BCL3, TIMM22, BNIPL, COQ5, GPR157,
LEPROT, FBXO36, RPS6KA2, ELF4, IMP3, YDJC, RPS12, RMP64, NUDCD2, HS6ST3, SACM1L, GFAP, SMURF1, NCOA2, TTC14, IMPG2, FGL2, SNX6, LENEP, VCPIP1, SLC16A3, PIK3AP1, TAF1D, PLEKHH1, SLC5A2,
JAK2, ASPNAT, GALC, HYAL3, BPIFB1, C1S, MOSPD3, DUSP19, RNF144B, THEM6, UCP3, ACSL3, ACTL6B, G6PC1, NDUFV2, SEM1, MUSTN1, ZNF251, EMILIN3, ZNHIT1, ATP1B4, FOXF1, CDC42EP5, ZBTB7A, CFAP299,
SLC9B1, KMO, ACBD6, MMEL1, WEE2, PLAAT3, MIER1, NDUFB8, RNF10, DENND4B, ZFP69, GOT1, RBP4, SAMD10, HAUS2, DGAT1, ICAM1, ZNF628, PLET1, TXNRD2, INTS12, GJB1, TRAF5, NDUFS6, MPC1,
DSE, CASKIN2, PACSIN2, SLFNL1, YBX1, UBAC1, ZNF623, CDC42EP1, ZNF688, ENAH, BEST2, TM2D2, CHAD, VPS51, CA14, FARS2, KIRREL2, LOC81691, LRP5, MUL1, ZNF622, WNT8B, HMGXB3, HS6ST2, C10orf88,
SERPINA5, DAND5, RPL27A, PCDHB14, FCHO2, SEZ6L2, SEMA7A, NUCB2, ATOX1, IBTK, PSMB7, SLC6A19, TNNI3, BCR, DUOXA1, SOAT2, ZSCAN20, TIPIN, RAP2C, ALDH18A1, MYH3, ACYP2, NDUFA7, ARHGEF12, PEX26,
SERPINB7, GARIN5A, SUCLA2, DUS4L, LYSET, LGI2, SPAG1, MEGF8, COL24A1, WDR43, MED27, GALNT11, BDKRB2, LMX1B, PIGP, VKORC1L1, ZNF750, ADIPOR2, MKRN1, TRAPPC12, BAZ2A, ADAMDEC1, TMEM237, MTMR10, HPX,
PIGB, PEX11B, MINDY1, APOO, SMAD7, PLEKHM3, GTF3C6, SLC35G6, NSMAF, LTAP1, TNFRSF14, PDCD10, EIF3K, OR1M1, DLX5, HAPLN2, FLNA, PGM3, MRPL4, ZNF706, BUB1, POT1, DDX39A, TRIM31, MYSM1,
GALM, CCR4, ZNF641, SUCNR1, SEPTIN4, GCFC2, DUS1L, CTIF, GATB, GPX2, UGT1A3, CLCC1, PRSS21, MATCAP2, PGF, NLRC5, ZCCHC24, TTC24, MEPCE, MRFAP1, ZPBP, ALG1, FAM180A, USP21, EZH1,
ARID1A, ART3, ABCG2, HNRNPH2, SS18L2, LIPH, SERPINB13, SGPP1, CD109, FSCN1, GAS2, MAFK, MAGEE1, SLC22A13, ZNF687, IL20RA, SAA1, B3GNT3, DBNL, GMNC, PARM1, FZD6, LSM12, PIK3C2B, NOB1,
SINHCAF, NEK9, TWF2, SAXO1, BTNL2, MPHOSPH10, TRIM39, C1QB, FHIP2A, PLCZ1, CHEK1, TRIP4, DRC4, CCT3, TAF7L, IFNK, RCBTB2, HCN2, ALOX5, MRGPRG, HYAL1, ZNF426, ABHD14A, PRSS45P, HAUS4,
RPA2, HTT, HIP1R, ATP5F1A, FGD4, CDKN1A, VDR, FRG1, MORN2, HGH1, BABAM1, AMACR, MAGEB5, LCORL, GABRR1, SMG5, TTC9C, FANCL, HES6, SIGMAR1, CAMSAP2, APC, COL11A2, ERCC6L, C9orf43,
NFAM1, CD55, TMPRSS11D, UTP3, YJU2B, EMP2, GARNL3, ZNF496, GOLPH3L, MAB21L2, PIEZO1, MOB3B, FTH1, EIF2B4, PHETA2, VARS1, AMZ1, PFDN5, SLC24A1, RTEL1, SFRP1, LOC101928991, ALKBH2, RBM17, ZNF367,
MYO5A, RNASE10, SNAP29, APBB3, ZFYVE21, SYN1, LANCL3, JUND, KRT26, STARD5, PHOX2A, FOXD4, NAT2, CHRAC1, LYPD4, USB1, GATM, SLC67A1, HDAC5, MRGPRE, HLX, SYT13, TKTL1, TPST2, DCK,
ANGPT1, ENDOD1, TAS2R38, FAM170A, MRPS18C, CAPN2, EMILIN2, PPM1K, PRKRIP1, GALNT15, CLTB, ERN1, LHX5, SLC25A31, CUL3, LMNA, DDX3Y, RPL28, ADRB2, SNED1, SHQ1, FOXA2, CRACR2B, RAD54L, DMRT2,
MAP2K6, ZBTB24, TMEM14C, NUFIP1, SLC33A2, HELB, HES7, BYSL, TRIP11, SRXN1, DPYD, PCTP, BEX3, F13A1, UBR4, EXOC7, ZNF865, COA4, NOS2, LOX, CRYBB1, NXPH2, TMCC3, PARD6B, PTCRA,
FKBP3, NOL12, YPEL4, RIN2, IL6R, PNMT, NSD2, PPARG, SNX17, SLC2A5, PRKX, DHRS11, STKLD1, PACRGL, RHAG, ACTL7B, CCR3, ZNF397, LMO2, CORO6, ELOF1, TNN, PSAPL1, LOC101929327, CER1,
SCARF2, SCRT1, CRTAC1, SLC25A26, TMEM160, CTNNA3, NUS1, METTL18, APOC2, SAYSD1, RBM38, TNFSF4, KIN, TBC1D21, RASGRP3, FERMT2, SPESP1, BSND, TMEM216, FBXO8, CUEDC2, CMKLR2, PTTG1IP, RAB29, FABP12,
PWP1, VPS52, FMC1, ACSL1, NRF1, WBP2NL, TLE6, DOCK5, DHRS7C, ZFYVE19, ZDHHC13, SMTNL2, SAV1, CKAP5, CLIC4, SLC2A4, JADE1, ING3, BTBD3, PTRHD1, GTPBP8, UGT2B28, HAND1, EXOC6, LAIR1,
EMG1, ERCC8, POLB, ATL1, LEO1, MTHFD1L, ACSS1, DMAC2L, RCOR1, IMPG1, TBXA2R, LIPN, FRMD4B, MYF5, CYP7B1, LRRC3C, CHTF18, LBX1, WSCD1, TAFA5, ZNF383, PABPC1, DNA2, CNTD1, TRIM24,
TCIM, SGSM3, LRRC49, STARD6, PRSS56, PRDM5, LRP3, FIBIN, TRAT1, LRRC42, UBA7, FAM135A, RNPS1, NFU1, NPAS4, PKN2, TMEM37, ATP6AP1, EVA1A, SPMIP9, ZBTB39, OR2T6, MROH1, PEX6, IMPA2,
MSR1, TMUB1, ZNF778, STARD10, MRPL13, CEACAM1, NME5, FCAMR, EPAS1, UBE2O, PDGFD, TSHB, KCNJ11, PMP22, CCT5, SIRT2, TIMM29, RNF139, UNC119, GNL3L, STK38L, FIMP1, MAB21L1, RGS1, TSFM,
ARHGAP24, CAPN9, SEC24A, LYSMD3, IARS2, FHL5, LEFTY1, SKIC3, SMC5, ST6GALNAC3, SLC35F6, CATSPERB, PMM1, BRD3, NAT8, KRT82, CCL19, TMEM108, PALLD, DYNLT4, CREB5, PIGF, KRCC1, CAV1, THAP2,
CDC16, C1QTNF6, UBE2N, SIGLEC8, FPGS, PXMP4, NDUFB5, CCDC54, C19orf25, HCK, CYP26B1, LEP, TAF5L, MTFP1, VWA1, NR2C2AP, ECH1, DEPDC7, WBP4, GUCA1B, DISP2, BMP6, PYGM, AP4B1, BPHL,
TAS1R3, RBMX2, TG, PRG3, NPRL3, RECQL4, CABYR, DERL3, KCNA3, IFT22, MBTD1, MKI67, AVPR2, HSPA13, GRIN3B, PRSS38, DNASE2, EFS, PELI2, KNSTRN, MRE11, PEX11G, TUBA3E, ARHGEF11, LOC100505478,
ABHD2, GPR155, MED8, PRG2, SOX6, FH, CDC20, EID3, MRGPRF, CCDC34, PON3, FOXA3, CYB5R2, OR1S1, DSTN, PLK5, HMX3, CTDSPL2
